# isocitrate dehydrogenase (NAD+) activity

Organism: Candida tropicalis MYA-3404
Source: Gene Ontology annotations
Aspect: molecular function
Evidence codes: IEA electronic annotation

Catalysis of the reaction: isocitrate + NAD+ = 2-oxoglutarate + CO2 + NADH.

Genes annotated directly (1):
- IDH2 (isocitrate dehydrogenase (NAD(+))): enables, IEA

Identifier: GO:0004449
Synonyms: isocitrate dehydrogenase (NAD) activity; isocitrate:NAD+ oxidoreductase (decarboxylating); NAD dependent isocitrate dehydrogenase activity; NAD isocitrate dehydrogenase activity; NAD isocitric dehydrogenase activity; NAD-linked isocitrate dehydrogenase activity
Parent terms: is a isocitrate dehydrogenase [NAD(P)+] activity
